Relations of Homo sapiens SP140L in curated interaction databases, through Pathway Commons

SP140L interacts with APP (BioGRID) [PMID 21832049]; CHCHD2 (BioGRID) [PMID 33961781]; LDHD (IntAct/BioGRID) [PMID 26496610]; MAGEA1 (IntAct/BioGRID) [PMID 26496610]; NEDD4 (BioGRID) [PMID 19953087]; RAPGEF2 (IntAct/BioGRID) [PMID 26496610]; RNF4 (BioGRID) [PMID 29180619]; TM9SF4 (IntAct/BioGRID) [PMID 26496610].